# embryonic/larval mushroom body

Organism: Drosophila melanogaster
Source: Alliance of Genome Resources curated wild-type expression

Mushroom body (MB) of the larva. It only has two lobes, medial and vertical, in contrast to the adult MB, which has five lobes (Lee et al., 1999). Both lobes are composed of gamma neurons, which are the only Kenyon cells (KCs) present in the newly hatched first instar (Kunz et al., 2012). MB neuroblasts continue to produce new KCs throughout the larval stages (Lee et al., 1999). These new KCs form layers in the larval MB peduncle and lobes, with four distinguishable layers present in the third instar (Kurusu et al., 2002). Three types of KCs can be identified in these layers: embryonic-born gamma type (surface layer), larval-born gamma type (outer and inner layers) and larval-born alpha'/beta' type (core layer) neurons (Kurusu et al., 2002). During the pupal stage, alpha/beta KCs are produced and the larval MB is remodeled into the adult MB (Lee et al., 1999).

Genes expressed here (63):
- Atg1 (Autophagy-related 1): (third instar larval stage, immunohistochemistry) PMID:21589871
- betaTub56D (beta-Tubulin at 56D): (third instar larval stage, in situ reporter)
- br (broad): (pharate adult stage P15(i), immunohistochemistry) PMID:19883497
- CadN (Cadherin-N): (third instar larval stage, immunohistochemistry) PMID:23658195; (first instar larval stage, immunohistochemistry) PMID:23658195
- CG33090 (uncharacterized protein): (wandering third instar larval stage, in situ reporter) PMID:19633663; (third instar larval stage, in situ reporter) PMID:31690598
- ChAT (Choline acetyltransferase): (third instar larval stage, in situ reporter) PMID:31690598
- chinmo (Chronologically inappropriate morphogenesis): (larval stage, immunohistochemistry) PMID:22814608; (wandering third instar larval stage, immunohistochemistry) PMID:17055440
- dac (dachshund): (first instar larval stage, immunohistochemistry) PMID:10821764; (second instar larval stage, immunohistochemistry) PMID:10821764; 1 more
- dlg1 (discs large 1): (wandering third instar larval stage, immunohistochemistry) PMID:12354297
- eEF2 (eukaryotic translation elongation factor 2): (third instar larval stage, in situ reporter) PMID:31690598
- Egfr (Epidermal growth factor receptor): (third instar larval stage, in situ reporter) PMID:23512935
- ey (eyeless): (larval stage, in situ reporter) PMID:12736205; (embryonic stage 17, immunohistochemistry) PMID:27455861
- Fmr1 (Fragile X messenger ribonucleoprotein 1): (third instar larval stage, immunohistochemistry) PMID:12460546
- fru (fruitless): (third instar larval stage, in situ reporter) PMID:31690598
- gce (germ cell-expressed bHLH-PAS): (wandering third instar larval stage, in situ reporter) PMID:28522854
- Gr43a (Gustatory receptor 43a): (third instar larval stage, in situ reporter) PMID:23850280
- insc (inscuteable): (second instar larval stage, in situ reporter) PMID:27455861; (early third instar larval stage, in situ reporter) PMID:27455861; 1 more
- Kr-h1 (Kruppel homolog 1): (prepupal stage P4(ii), immunohistochemistry) PMID:17562531; (third instar larval stage, immunohistochemistry) PMID:17562531; 7 more
- Krn (Keren): (third instar larval stage, in situ reporter) PMID:23512935
- Met (Methoprene-tolerant): (wandering third instar larval stage, in situ reporter) PMID:28522854
- Mocs1 (Molybdenum cofactor synthesis 1): (wandering third instar larval stage, in situ reporter)
- nab (nab): (late third instar larval stage, in situ reporter) PMID:27455861
- Nrg (Neuroglian): (third instar larval stage, immunohistochemistry) PMID:21389050
- Oamb (Octopamine receptor in mushroom bodies): (third instar larval stage, in situ reporter) PMID:25743690
- Octbeta3R (Octopamine beta3 receptor): (third instar larval stage, in situ reporter) PMID:25743690
- Phm (Peptidylglycine-alpha-hydroxylating monooxygenase): (third instar larval stage, in situ reporter) PMID:17967878
- pros (prospero): (third instar larval stage, in situ reporter) PMID:10777805
- Rab1 (Rab1): (third instar larval stage, in situ reporter) PMID:22844416
- Rab10 (Rab10): (third instar larval stage, in situ reporter) PMID:22844416
- Rab11 (Rab11): (third instar larval stage, in situ reporter) PMID:22844416
- Rab14 (Rab14): (third instar larval stage, in situ reporter) PMID:22844416
- Rab18 (Rab18): (third instar larval stage, in situ reporter) PMID:22844416
- Rab19 (Rab19): (third instar larval stage, in situ reporter) PMID:22844416
- Rab2 (Rab2): (third instar larval stage, in situ reporter) PMID:22844416
- Rab21 (Rab21): (third instar larval stage, in situ reporter) PMID:22844416
- Rab26 (Rab26): (third instar larval stage, in situ reporter) PMID:22844416
- Rab27 (Rab27): (third instar larval stage, in situ reporter) PMID:22844416
- Rab3 (Rab3): (third instar larval stage, in situ reporter) PMID:22844416
- Rab30 (Rab30): (third instar larval stage, in situ reporter) PMID:22844416
- Rab35 (Rab35): (third instar larval stage, in situ reporter) PMID:22844416
- Rab39 (Rab39): (third instar larval stage, in situ reporter) PMID:22844416
- Rab4 (Rab4): (third instar larval stage, in situ reporter) PMID:22844416
- Rab5 (Rab5): (third instar larval stage, in situ reporter) PMID:22844416
- Rab6 (Rab6): (third instar larval stage, in situ reporter) PMID:22844416
- Rab7 (Rab7): (third instar larval stage, in situ reporter) PMID:22844416
- Rab8 (Rab8): (third instar larval stage, in situ reporter) PMID:22844416
- Rab9 (Rab9): (third instar larval stage, in situ reporter) PMID:22844416
- RabX1 (RabX1): (third instar larval stage, in situ reporter) PMID:22844416
- RabX4 (RabX4): (third instar larval stage, in situ reporter) PMID:22844416
- RabX6 (RabX6): (third instar larval stage, in situ reporter) PMID:22844416
- RapGAP1 (Rap GTPase activating protein 1): (third instar larval stage, in situ reporter) PMID:12324946
- Rx (Retinal Homeobox): (early third instar larval stage, immunohistochemistry) PMID:27455861; (second instar larval stage, immunohistochemistry) PMID:27455861; 1 more
- sca (scabrous): (wandering third instar larval stage, in situ reporter) PMID:34908527
- Sh (Shaker): (wandering third instar larval stage, immunohistochemistry) PMID:12354297
- sli (slit): (third instar larval stage, immunohistochemistry) PMID:15525663
- sNPF (short neuropeptide F precursor): (third instar larval stage, immunohistochemistry) PMID:18205208; (third instar larval stage, RNA in situ) PMID:18205208; 2 more
- spi (spitz): (third instar larval stage, in situ reporter) PMID:23512935
- Tab2 (TAK1-associated binding protein 2): (third instar larval stage, in situ reporter) PMID:19158309; (third instar larval stage, in situ reporter) PMID:19054505; 2 more
- TyrR (Tyramine receptor): (third instar larval stage, in situ reporter) PMID:25743690
- TyrRII (Tyramine receptor II): (third instar larval stage, in situ reporter) PMID:25743690
- VGlut (Vesicular glutamate transporter): (third instar larval stage, in situ reporter) PMID:18205208
- vn (vein): (third instar larval stage, in situ reporter) PMID:23512935
- X11L (X11L): (third instar larval stage, immunohistochemistry) PMID:23658195

Further genes annotated to more specific terms (20):
ab, brp, DAAM, Ddc, DIP-epsilon, dnc, Eaat2, Fas2, Fkbp14, Mef2, Moe, Myo31DF, neur, ple, Prosap, prt, RhoGAP100F, scb, sfl, Tdc2

Identifier: FBbt:00011929
Synonyms: larval mushroom body
Parent terms: is a mushroom body; part of larval protocerebrum; part of larval central brain
Child terms with annotated genes: calyx of larval mushroom body (18); spur of larval mushroom body (4); pedunculus of larval mushroom body (4); surface layer of the larval mushroom body (5); outer layer of the larval mushroom body (6); inner layer of the larval mushroom body (6); core layer of the larval mushroom body (5); lobe system of larval mushroom body (9)
